Gene list: NSA2
Species: Homo sapiens
Database: Enrichr library BioPlex 2017
Set type: proteins that physically interact with the named protein or belong to its complex
Resource: http://bioplex.hms.harvard.edu/

Genes (36):
CCDC86 CNBP DGCR8 E4F1 FGF3 FGF8 GNL2 GPATCH4 GTPBP4 MACROH2A2 MAGEA9B MAK16 MRTO4 NLE1 NOP53 PDGFB PRR11 RBM34 RBM4 RPF2 RPL18 RPL18A RPL26L1 RPL30 RPL37A
RPL7 RPS14 RRS1 SART3 TYW5 UPF1 WDR46 ZBTB48 ZC3HAV1 ZCRB1 ZNF646
